Organism: Homo sapiens
Source: DisGeNET, all sources
Class: Acquired Abnormality

Score 0.1 to 0.3 (4):
ACTN3, DMD, IL6, MB

Score below 0.1, mostly text-mined (159):
VEGFA CRP ACTB CD55 IGF1 IL10 MAPK1 RYR1 CCL2 TNF TNNI3 DYSF AGT BMP2 CRK MAPK14 GABPA HSPB1 HSPB2 IL15 MYLK MYOG NFE2L2 TNNI2 TTN
AIMP2 HSPB3 MSC GRAP2 AHSA1 PPARGC1A RNF19A POLDIP2 TRIM63 CCR2 DUX4 ACOX1 AKT1 ALPP BIRC2 APOE FAS AQP4 ARG1 ATHS CCND1 BDNF BMP7 CAMK4 CAPN2
CAST CASP1 CAT CAV3 CMA1 CPT1A CPT2 CRYAB CCN2 CTSL DES DTNA EMD EPHB2 FBN1 FHL1 GDF2 GPT GZMB NRG1 HLA-A HLA-DRB1 HMGB1 HMGB3 HMOX1
HSPA1A HSPA1B HSPA4 HSPA5 IGF2 CXCL8 CXCL10 LALBA STMN1 SMCP MIP MMP9 NEFL NOS1 OAT PPARD MAPK8 PRTN3 RELA RGS12 RYR2 S100B CCL7 SI SLC16A1
SLPI SMN1 SMN2 SNRPN SNTA1 SPP1 SYT1 TAGLN ZEB1 TGFB1 TIA1 TLR2 TNNI1 CSRP3 SPARCL1 PDE5A TNFSF10 APLN SNURF MGAM ADIPOQ GDA DNM1L TLR6 CCL27
PHLDA1 MORC3 ATRNL1 MYOF PDLIM3 MCAT MCTS1 IL23A MOCOS NAT10 ZC4H2 CHPT1 TIGAR PRX IFIH1 GORASP1 WNK1 FSD1 ASRGL1 FSD1L TRIM55 MYLK2 MYLK3 NLRP3 FBXO32
B4GALNT2 XIRP2 ERFE H19 MIR146A MIR206 MIR223 MIR31 MIR133B

Disease: Muscle damage
UMLS: C0410158
